# transforming growth factor beta receptor binding

Organism: Danio rerio
Source: Gene Ontology annotations
Aspect: molecular function
Evidence codes: IEA electronic annotation

Binding to a transforming growth factor beta receptor.

Genes annotated directly (2):
- tgfb3 (transforming growth factor, beta 3): enables, IEA
- tgfb5 (transforming growth factor, beta 5): enables, IEA

Further genes annotated to more specific terms (2):
- tgfbr2l (transforming growth factor beta receptor-like)
- eng (endoglin)

Identifier: GO:0005160
Synonyms: TGF-beta receptor binding; TGFbeta receptor binding
Parent terms: is a cytokine receptor binding
Child terms with annotated genes: type II transforming growth factor beta receptor binding (1); type I transforming growth factor beta receptor binding (1)
